hypogonadotropic hypogonadism 3 with or without anosmia
Homo sapiens, Alliance of Genome Resources disease annotations

A hypogonadotropic hypogonadism that has material basis in heterozygous mutation in the PROKR2 gene on chromosome 20p12, sometimes in association with mutation in another gene.

Identifier: DOID:0090092
Synonyms: HH3; PROKR2-RELATED CONDITION; PROKR2-RELATED DISORDERS
Parent terms: is a autosomal dominant disease; is a Kallmann syndrome
Evidence codes: IAGP association of genotype and phenotype

Associated genes (1):
- PROKR2 (prokineticin receptor 2): implicated, IAGP
